GO term: negative regulation of cardiac epithelial to mesenchymal transition
Species: Bos taurus
Database: Gene Ontology annotations
Description: Any process that stops or decreases the rate, frequency or extent of cardiac epithelial to mesenchymal transition, a transition where a cardiac epithelial cell loses apical/basolateral polarity, severs intercellular adhesive junctions, degrades basement membrane components and becomes a migratory mesenchymal cell.
Identifier: GO:0062044
Parent terms: is a negative regulation of epithelial to mesenchymal transition; is a regulation of cardiac epithelial to mesenchymal transition
Regulates: negatively regulates cardiac epithelial to mesenchymal transition
Aspect: biological process
Evidence codes: IEA electronic annotation

Genes annotated directly (1):
- NOG (noggin): involved in, IEA
